# ZNF337 (zinc finger protein 337)

Organism: Homo sapiens
Source: ChEA3, ARCHS4 co-expression library
Content: the 300 genes whose expression follows the factor's most closely across public RNA-seq samples

Co-expressed genes (300):
VPS50, PDCL3P5, HSPD1P14, TRIM32, LIMCH1, NLRP3, KAT5, CEP95, CEP85, SLC25A29, SCAMP1, ZNF512, EPHA3, GLYATL1B, PABPC1P13, NAV1, TTC3, ABCF2P2, KCNH7, ZNF264, UNC5D, ST6GAL2, PIGZ, AFG3L1P, SATB2,
NPIPA1, NRBP2, MAP1B, BTF3L4P4, CDK8, TCF4, TRPV5, FGFR3P5, RBM5, SNAP91, HIP1, TMEM43, NME8, GOLGA2P1, OR2C3, TARBP1, PNISR, FAM168A, ANKRD36, PTPRD, ASS1P2, MINDY2, KCTD2, SLC9C2, SLC35E2B,
FXYD6, CLASP2, TUBA1A, CDK5RAP3, GPR79P, CCDC14, LRRC1, GFM2, BOC, INTS3, ZNF451, FOXG1, SLC2A10, NBPF1, NEURL4, PCBP2, AP4B1, CCNL2, CSPG4P11, MYT1L, LUC7L3, SERF2, ANKIB1, OGA, ZBTB18,
MAT2A, FCF1P5, SUGP2, RBM6, AGRP, ARHGAP21, USP9YP1, SDR39U1, CHD2, ANKRD62P1, MZF1, R3HDM2, CCND2, LENG8, SEZ6, KMT2C, BLCAP, RNF38, DENND5B, SAPCD1, FBXO3, PTPRO, ZNF671, LMOD1, RHOQP3,
HERC2P9, KIAA0319, CYP2T3P, STRIP1, ZFP90, NBEA, HERC2P2, MATCAP1, FAAHP1, MAP2, AKT3, OR5BK1P, PLCG1, DUXAP8, SGSM2, ADD2, CD101, JRK, MARCHF6, TP53BP1, TENM4, NBPF5P, PPFIA2, PDZK1P1, NKTR,
CD99L2, KMT2A, DEFB109B, GOLGA8A, POGZ, NUDT3, NFIB, SCN8A, DDX17, ZSWIM8, PAN2, CCDC171, DEFB109D, ARNT2, AHSA2P, FAM91A1, TLR10, HCG22, GATAD2B, DPYSL5, MARK1, TSGA10IP, MN1, HIPK4, ANK2,
BTN2A1, ATAT1, BMS1P2, KALRN, GARNL3, BEND3P3, SCHIP1, GSTO1, RNF180, EHBP1, SPG11, SMARCD3, PILRB, TMEM63A, CALN1, CRMP1, VPS11, NWD2, HCG27, BRD3OS, JMJD7-PLA2G4B, PPAT, SMURF2P1, OR2A4, SUMO2P2,
FBXO30, GPR162, NFIA, NREP, SPIRE1, BMS1P7, PAK5, DOK5, RPL7AP3, PARGP1, ST8SIA2, TIA1, SLC44A5, ATP5MF, DNAH1, DPY19L1P1, MEF2C, KPNA1, KIDINS220, PCGF3, ENPP7P4, ZBTB45P1, SPTLC1P1, DPYSL2, AKAP9,
ZNF518A, CORO2B, MSI2, OST4, TAOK1, CHD9, POLR2L, SNRPG, INTS4, MAU2, SRSF5, LRRC7, DTX3, CNR1, BMS1P3, EVL, CEP170, GTF2IP14, GRIA1, RUNX1T1, MAGED4B, CSPG4P10, YLPM1, ROBO2, CSMD2,
SYT11, NSUN5P1, BRD8, FAM193B, PHYHIPL, ATRX, PARK7, PAXBP1, MACF1, PFN1, CYB5D1, FHIT, PTPRZ1, SULT1A3, HECTD4, AKAP13, KIZ, MRPL51, PLXNA4, PRSS51, SEZ6L, GOLGA8B, ACAD8, PCMTD2, ENGASE,
KIF21B, ZNF704, ROBO1, ZSCAN30, SPAG9, POU3F2, OR10R2, SYNM, CCDC88A, LDC1P, PGAP1, PLEKHG4B, TUBGCP6, PCED1A, NBPF12, PRELID1, ZNF248, MAN2C1, RUFY3, MPPED1, AGAP12P, FUT9, SOX11, ZKSCAN1, SRGAP2B,
NLGN2, CLSTN2, CLUHP3, GIGYF1, NBPF26, PHACTR3, YWHAQP6, AGAP5, NDUFA2, CDK5R1, IFIT1B, TRIM66, DAB1, KDM4A, ZBTB37, CYFIP2, ZNRF2P2, KCTD4, CHD3, LMAN2, GPATCH2L, KIF5C, ZNF292, POLK, DLG2
